LATERAL PLASMA MEMBRANE
Homo sapiens, Enrichr library COMPARTMENTS Curated 2025

Set type: proteins located in a subcellular compartment
Resource: https://compartments.jensenlab.org/Search

Genes (39):
- ABCC1 (ATP binding cassette subfamily C member 1 (ABCC1 blood group))
- AKAP7 (A-kinase anchoring protein 7)
- ANK3 (ankyrin 3)
- ANXA1 (annexin A1)
- ARL2 (ARF like GTPase 2)
- ATP1A4 (ATPase Na+/K+ transporting subunit alpha 4)
- ATP1B1 (ATPase Na+/K+ transporting subunit beta 1)
- ATP1B2 (ATPase Na+/K+ transporting subunit beta 2)
- ATP6V1B1 (ATPase H+ transporting V1 subunit B1)
- AXIN1 (axin 1)
- CEACAM1 (CEA cell adhesion molecule 1)
- CORO1C (coronin 1C)
- CTNNB1 (catenin beta 1)
- DVL1 (dishevelled segment polarity protein 1)
- EPCAM (epithelial cell adhesion molecule)
- FGF13 (fibroblast growth factor 13)
- FZR1 (fizzy and cell division cycle 20 related 1)
- GNA12 (G protein subunit alpha 12)
- MARK2 (microtubule affinity regulating kinase 2)
- MTCL1 (microtubule crosslinking factor 1)
- MYO1A (myosin IA)
- MYO1E (myosin IE)
- NKD2 (NKD inhibitor of Wnt signaling pathway 2)
- POPDC1 (popeye domain cAMP effector 1)
- PPP2R1A (protein phosphatase 2 scaffold subunit Aalpha)
- PROC (protein C, inactivator of coagulation factors Va and VIIIa)
- PTPRU (protein tyrosine phosphatase receptor type U)
- RAB13 (RAB13, member RAS oncogene family)
- SCN5A (sodium voltage-gated channel alpha subunit 5)
- SLC12A2 (solute carrier family 12 member 2)
- SLC16A1 (solute carrier family 16 member 1)
- SLC16A3 (solute carrier family 16 member 3)
- SLC22A1 (solute carrier family 22 member 1)
- SLC26A5 (solute carrier family 26 member 5)
- SLC26A7 (solute carrier family 26 member 7)
- SLC6A9 (solute carrier family 6 member 9)
- TACSTD2 (tumor associated calcium signal transducer 2)
- TBCD (tubulin folding cofactor D)
- VANGL2 (VANGL planar cell polarity protein 2)
